Disease: pontocerebellar hypoplasia type 4
Species: Homo sapiens
Database: Rat Genome Database disease ontology annotations
Description: A pontocerebellar hypoplasia that is characterized by progressive microcephaly, hypertonia, myoclonus, seizure and early lethality, has material basis in autosomal recessive inheritance of mutation in the TSEN54 gene.
Identifier: DOID:0060273
Synonyms: fatal infantile encephalopathy with olivopontocerebellar hypoplasia; olivopontocerebellar hypoplasia lethal type; PCH4; Young McKeever Squier syndrome
Parent terms: is a pontocerebellar hypoplasia
Evidence codes: IAGP association of genotype and phenotype

Genes annotated directly (1):
- TSEN54 (tRNA splicing endonuclease subunit 54): IAGP from ClinVar; IAGP from OMIM; IAGP from ClinVar PMID:18414213; 4 more
